# hsa-miR-148a-3p (part 2 of 2)

Organism: Homo sapiens
Source: DIANA-TarBase v9

Targets supported by HITS-CLIP, PAR-CLIP, continued:
ATP6V1B2, NFIC, TIMM8B, BRAF, NAA50, CLCN3, UBE2G1, SUPT20H, C5orf22, NBAS, ANKHD1-EIF4EBP3, FCHSD2, CREBRF, MED13, PSMD13, ATL2, NUP153, DHX33, ZBTB33, TSPAN14, DNM2, PKM, LRP6, HIPK2, GCNT4,
IARS2, CKB, WFS1, RUSC1, PLEKHO2, CHD2, MTMR6, ATXN7L3B, CPEB4, PCGF3, PTEN, SLC5A3, ARID5B, DHCR24, EIF3C, COTL1, UPF1, SMYD5, RCOR1, RANBP9, MPDU1, CAMSAP2, SCAMP2, KIF1B, TGFB2,
YWHAG, MARCHF7, SRP72, CAPG, ARHGEF9, DCTN1, DOCK10, HIVEP2, CRY2, AP2B1, TXNRD1, TET2, DNAJB9, CBL, ARF1, PMPCB, DDOST, SNTB2

Targets supported by HITS-CLIP, PAR-CLIP, RNA-Seq (156):
ABCB10, ABL2, ADORA2B, AHDC1, ANKRD52, AP1G2, ARK2N, ARL4A, ARL8B, ASB13, ATG9A, ATL3, ATP11A, ATP6AP2, BAHD1, BCL2L11, BICD2, BMP2K, BTG3, CAND1, CAP1, CCT6A, CENPF, CFH, CKLF,
COL18A1, COLGALT1, CSF1, CSGALNACT1, CSNK1G1, CTSA, CYBRD1, DCLRE1B, DCP1A, DKK1, DMPK, DSC2, DST, DUSP4, EIF5A2, ELOVL6, EMP1, ENDOD1, ENTREP3, EPAS1, ERLIN1, ETV1, F3, FADS2, FAM216A,
FBN1, FBXW11, FJX1, FMR1, FOXK2, FZD6, GABPB1, HACD2, HCCS, HIF1AN, HMCES, HOMER1, HSPA4L, HSPG2, IER5L, IL6ST, INHBB, IPO5, KAT7, KBTBD2, KLF7, KLHL12, LBR, LDAF1, LRP8,
LTAP1, MACIR, MACROH2A1, MAP3K9, MARS2, MBOAT2, MID1IP1, MIER1, MIGA2, MITF, MLLT6, MOB1A, MPZL2, MRPL28, MTMR4, MTMR9, MYBL1, MYO5A, NAA15, NBL1, NEURL4, NIN, NPTN, NRARP, NT5E,
OBI1, PAFAH1B1, PAFAH1B2, PDIA3, PHLDA1, PLEKHM2, PPP6R1, PRKAA1, PRNP, PTGR3, RAB34, RAB40B, RC3H2, RNF145, RNF19A, RORC, RPF2, RPS6KA5, SEC22A, SEC23A, SF3B3, SH3RF1, SKP1, SLC12A7, SLC2A1,
SLC30A1, SLC38A1, SLC6A8, SLC7A5, SPRYD7, SPTY2D1, STX6, TBL1XR1, TBP, TIMM23, TM4SF1, TMED7, TMEM170A, TMEM54, TMSB10, TNRC6B, TRAK1, TRIOBP, TUBGCP4, TXNIP, UBXN1, UHMK1, UNC13A, URB2, VSIG10,
XPR1, YIF1A, YOD1, YWHAB, ZCCHC4, ZDHHC6

Targets supported by HITS-CLIP, PAR-CLIP, RNA-Seq, qCLASH (3):
- ARL6IP1 (ARL6 interacting reticulophagy regulator 1)
- MTX3 (metaxin 3)
- SLC10A3 (solute carrier family 10 member 3)

Targets supported by HITS-CLIP, PAR-CLIP, qCLASH (22):
- TPT1 (tumor protein, translationally-controlled 1)
- LRCH1 (leucine rich repeats and calponin homology domain containing 1)
- DENND10 (DENN domain containing 10)
- ATP13A1 (ATPase 13A1)
- RAD51C (RAD51 paralog C)
- AAK1 (AP2 associated kinase 1)
- KPNA4 (karyopherin subunit alpha 4)
- ASXL2 (ASXL transcriptional regulator 2)
- IPO7 (importin 7)
- SPTSSA (serine palmitoyltransferase small subunit A)
- EXOC5 (exocyst complex component 5)
- PURB (purine rich element binding protein B)
- CSNK1A1 (casein kinase 1 alpha 1)
- CLTC (clathrin heavy chain)
- KTI12 (KTI12 chromatin associated homolog)
- CDK12 (cyclin dependent kinase 12)
- SNX27 (sorting nexin 27)
- SPAG9 (sperm associated antigen 9)
- MINK1 (misshapen like kinase 1)
- HIBCH (3-hydroxyisobutyryl-CoA hydrolase)
- LOC112694756 (uncharaterized LOC112694756)
- QARS1 (glutaminyl-tRNA synthetase 1)

Targets supported by HITS-CLIP, RNA-Seq (126):
- AARS2 (alanyl-tRNA synthetase 2, mitochondrial)
- ACSL4 (acyl-CoA synthetase long chain family member 4)
- ADAM17 (ADAM metallopeptidase domain 17)
- ADARB1 (adenosine deaminase RNA specific B1)
- AKAP1 (A-kinase anchoring protein 1)
- ALCAM (activated leukocyte cell adhesion molecule)
- APBB1 (amyloid beta precursor protein binding family B member 1)
- ARMCX6 (armadillo repeat containing X-linked 6)
- ARNT2 (aryl hydrocarbon receptor nuclear translocator 2)
- ARPP19 (cAMP regulated phosphoprotein 19)
- ASPH (aspartate beta-hydroxylase)
- ATG14 (autophagy related 14)
- ATP2A1 (ATPase sarcoplasmic/endoplasmic reticulum Ca2+ transporting 1)
- BCL7B (BAF chromatin remodeling complex subunit BCL7B)
- BNC1 (basonuclin zinc finger protein 1)
- CALR (calreticulin)
- CCDC6 (coiled-coil domain containing 6)
- CHML (CHM like Rab escort protein)
- CHMP3 (charged multivesicular body protein 3)
- CKMT1A (creatine kinase, mitochondrial 1A)
- CKMT1B (creatine kinase, mitochondrial 1B)
- COL4A1 (collagen type IV alpha 1 chain)
- CPNE7 (copine 7)
- CREB3L2 (cAMP responsive element binding protein 3 like 2)
- CUL4A (cullin 4A)
- CUL5 (cullin 5)
- DAGLA (diacylglycerol lipase alpha)
- DCPH1 (damage control phosphatase 1)
- DDAH1 (dimethylarginine dimethylaminohydrolase 1)
- DDX31 (DEAD-box helicase 31)
- DUSP28 (dual specificity phosphatase 28)
- ECM1 (extracellular matrix protein 1)
- EDC3 (enhancer of mRNA decapping 3)
- EDN1 (endothelin 1)
- EFL1 (elongation factor like GTPase 1)
- EGFR (epidermal growth factor receptor)
- ELF1 (E74 like ETS transcription factor 1)
- EMG1 (EMG1 N1-specific pseudouridine methyltransferase)
- EPB41L5 (erythrocyte membrane protein band 4.1 like 5)
- EPDR1 (ependymin related 1)
- ERMP1 (endoplasmic reticulum metallopeptidase 1)
- ESCO2 (establishment of sister chromatid cohesion N-acetyltransferase 2)
- ESRP2 (epithelial splicing regulatory protein 2)
- FA2H (fatty acid 2-hydroxylase)
- FERRY3 (FERRY endosomal RAB5 effector complex subunit 3)
- FGFBP3 (fibroblast growth factor binding protein 3)
- FIBP (FGF1 intracellular binding protein)
- FOSL1 (FOS like 1, AP-1 transcription factor subunit)
- FOXF1 (forkhead box F1)
- GAB1 (GRB2 associated binding protein 1)
- GAS7 (growth arrest specific 7)
- GDA (guanine deaminase)
- GMFB (glia maturation factor beta)
- GNB5 (G protein subunit beta 5)
- GSTO2 (glutathione S-transferase omega 2)
- ITGA1 (integrin subunit alpha 1)
- ITPR1 (inositol 1,4,5-trisphosphate receptor type 1)
- KANK1 (KN motif and ankyrin repeat domains 1)
- KIF14 (kinesin family member 14)
- KLF4 (KLF transcription factor 4)
- KLHL13 (kelch like family member 13)
- LAMA1 (laminin subunit alpha 1)
- LARP7 (La ribonucleoprotein 7, transcriptional regulator)
- LIPA (lipase A, lysosomal acid type)
- LRRC61 (leucine rich repeat containing 61)
- LYSMD1 (LysM domain containing 1)
- LZTFL1 (leucine zipper transcription factor like 1)
- MAP1B (microtubule associated protein 1B)
- MFSD2A (MFSD2 lysolipid transporter A, lysophospholipid)
- MGAT5 (alpha-1,6-mannosylglycoprotein 6-beta-N-acetylglucosaminyltransferase)
- MGLL (monoglyceride lipase)
- NBEAL2 (neurobeachin like 2)
- NCEH1 (neutral cholesterol ester hydrolase 1)
- NCKIPSD (NCK interacting protein with SH3 domain)
- NEO1 (neogenin 1)
- NFYA (nuclear transcription factor Y subunit alpha)
- NIPA1 (NIPA magnesium transporter 1)
- NOG (noggin)
- NPEPL1 (aminopeptidase like 1)
- NR2C2AP (nuclear receptor 2C2 associated protein)
- NT5C3A (5'-nucleotidase, cytosolic IIIA)
- NYAP2 (neuronal tyrosine-phosphorylated phosphoinositide-3-kinase adaptor 2)
- OSBPL11 (oxysterol binding protein like 11)
- P2RY2 (purinergic receptor P2Y2)
- PGAP4 (post-GPI attachment to proteins GalNAc transferase 4)
- PHF20 (PHD finger protein 20)
- PHKA1 (phosphorylase kinase regulatory subunit alpha 1)
- PPP2R2C (protein phosphatase 2 regulatory subunit Bgamma)
- PRKAA2 (protein kinase AMP-activated catalytic subunit alpha 2)
- PRKAG2 (protein kinase AMP-activated non-catalytic subunit gamma 2)
- PSMG1 (proteasome assembly chaperone 1)
- PTPRR (protein tyrosine phosphatase receptor type R)
- RABGAP1 (RAB GTPase activating protein 1)
- RPS6KA4 (ribosomal protein S6 kinase A4)
- RRM2B (ribonucleotide reductase regulatory TP53 inducible subunit M2B)
- SAMD10 (sterile alpha motif domain containing 10)
- SAMTOR (S-adenosylmethionine sensor upstream of mTORC1)
- SCN1B (sodium voltage-gated channel beta subunit 1)
- SGCB (sarcoglycan beta)
- SLC12A6 (solute carrier family 12 member 6)
- SLC22A5 (solute carrier family 22 member 5)
- SLC27A2 (solute carrier family 27 member 2)
- SLC6A15 (solute carrier family 6 member 15)
- SLC7A11 (solute carrier family 7 member 11)
- SMIM14 (small integral membrane protein 14)
- SMS (spermine synthase)
- SNAPIN (SNAP associated protein)
- STAC (SH3 and cysteine rich domain)
- STXBP6 (syntaxin binding protein 6)
- SULF2 (sulfatase 2)
- TAF4B (TATA-box binding protein associated factor 4b)
- TAX1BP1 (Tax1 binding protein 1)
- TBPL1 (TATA-box binding protein like 1)
- TCIRG1 (T cell immune regulator 1, ATPase H+ transporting V0 subunit a3)
- TEX30 (testis expressed 30)
- TGFA (transforming growth factor alpha)
- TMEM9B (TMEM9 domain family member B)
- TUBE1 (tubulin epsilon 1)
- UBE3B (ubiquitin protein ligase E3B)
- UVRAG (UV radiation resistance associated)
- VCPKMT (valosin containing protein lysine methyltransferase)
- WRN (WRN RecQ like helicase)
- YTHDC2 (YTH N6-methyladenosine RNA binding protein C2)
- ZBTB47 (zinc finger and BTB domain containing 47)
- ZBTB8A (zinc finger and BTB domain containing 8A)
- ZDHHC7 (zDHHC palmitoyltransferase 7)

Targets supported by HITS-CLIP, RNA-Seq, qCLASH (2):
- PHAF1 (phagophore assembly factor 1)
- LMAN1 (lectin, mannose binding 1)

Targets supported by HITS-CLIP, qCLASH (11):
ASAP2 EIF3L EIF4EBP2 ESRP1 LGR4 LRRC1 MAN1A1 MIER3 NPEPPS NUP155 RPS6KA1

Targets supported by Luciferase Reporter Assay (1):
- VAV2 (vav guanine nucleotide exchange factor 2)

Targets supported by Luciferase Reporter Assay, Other, Western Blot (1):
CDC25B

Targets supported by PAR-CLIP (1933):
KIF1C SIN3B TMED1 SF3B2 SUPT16H SGSM3 C15orf61 THOC7 ST3GAL1 COPS5 LYL1 ZNF689 ARHGAP29 CRYZ ARHGEF18 CNBP GNAI2 PPP1R13L MED24 PLXNB2 PEF1 PRKAR2A PXK DCBLD1 PIM2
PLCXD2 SEC14L4 MYL6B FAM13A CSTF2T METRN AHCY ARL17B FBXL17 PGM1 PPP2CA LSM1 ENSG00000272822 PJA2 PEBP1 KIAA0040 CDC37L1 CLINT1 EI24 UBXN2B DNAH2 CDKN2C MYO9B GSE1 LZTS3
KNL1 HLA-DMA ANO3 KLHL28 CRTC2 KLLN U2AF2 ARAP3 TRIM41 PER1 NUFIP2 MC1R SH3TC1 FZD8 TUBA1C RABGAP1L ATF6B SERINC1 SLC37A4 GINS3 PKN1 CDK16 HSPA13 DNAJC16 CLDN11
ANKRD29 NRF1 E2F2 ZNF275 MAD2L1 ZNF654 YY1 CXorf38 FOXF2 GK5 DAB2 NUCLEOLIN TK1 DUSP2 CYP2U1 EREG WRAP73 USP5 TSN POLRMT GIT2 MEF2D ANTXR1 CELF2 UBE2A
HSP90B1 LIMCH1 NDUFA5 PKMYT1 FKBP10 ATF4 ENSG00000173867 LINS1 TAPBP TUFM EYA4 ANAPC5 LSS NDFIP1 DDX3X OGFRL1 JMJD6 ASPNAT ATP5ME MCM2 PDCD5 GLG1 JMJD4 GRIN1 BMP1
PTPN6 EIF2S3B DDX49 RSRP1 ZNF414 KAT2A RBCK1 GRK6 IARS1 ABL1 IFT38 BCAR1 TBC1D24 KLHL7 IL7 TNFAIP8 NCK1 CIZ1 COL6A1 ZNF646 ZMAT3 JMJD8 LUZP1 IQGAP3 LIN7C
ABCA1 ADGRG1 LRRC59 SLC35F6 GRK2 PUS3 PLIN3 ZNF529 GPR15 HCFC2 CAPRIN1 MZT2A NMD3 HDAC7 DGKD UNC45A NEDD8 BCLAF1 RNASET2 MAP7D1 OASL PTGES3L-AARSD1 TMEM182 SLMAP TESK1
C12orf75 KIRREL1 CNKSR3 GEMIN7 AMMECR1L IL10RB RNF217 ANKRD49 NFKB1 PKN2 FECH B4GALT1 ENSG00000254692 FHIP2B TUBGCP2 PIK3R2 PANX1 CENPV TCERG1 ADCY9 CSNK1G2 USF2 HDLBP CDS2 H1-4
DAP3 C1QBP ZNF680 STK38L ELK1 PFKFB4 IMPDH1 ZNF384 ZNF76 NOMO1 SERF2 RAN GTPBP8 EIF4G3 DDX47 C2CD2 NHERF1 SNAPC2 CCZ1B PLK1 PCID2 PAICS EIF4A1 SHOC2 PCDHGB4
MBD6 UBE2D2 ARFGAP1 PEX5 CXXC1 VPS72 UBE3A B4GALNT1 SFI1 CEP164 SLC45A3 MYBBP1A ATP5MJ DNAJC28 GSTM4 C8orf88 FBXL16 NCF2 CAMSAP3 ATP13A3 MYL12B NHSL3 SEMA4B MAP3K11 PARPBP
SLC25A10 ITPRIP TMED5 CEP250 MPHOSPH9 SUSD6 RPL31 SNU13 SACK1A TRIM25 ZNF107 ATF7 NAA10 TAF1 LAMA5 C2orf68 MLXIP ZBTB1 PAQR7 B4GALNT4 CNKSR1 ACTA2 USP2 UBE2S XKR8
HM13 FBXL15 CHAMP1 NDUFB2 SF3A2 PRR14 SEL1L3 ARHGEF26 THRAP3 PPP1R8 BCL2L2 RFC5 MYCN SSBP4 MTA2 SYVN1 P4HB C11orf24 SIL1 KRT80 VWA5B2 CHEK2 TNNT2 ANO6 MAPKAP1
GAS2L3 CASC3 HHIPL1 HAUS5 JMJD1C SBDS SEC61A1 EXT1 SLC25A33 ZNF608 RAC2 TAP1 ALG11 ZFX ZNF687 ALS2 COX5B SEMA7A MICALL1 DFFA PTGS2 DPYSL5 DNPEP ZNRF2 COA5
TPD52L2 CUEDC1 KLF5 SPATS2 PEG10 CISD2 KDM4B CCT2 CEPT1 KLHL18 RAB11B BAG6 SPATA33 TSR2 CTR9 BRD7 MICAL3 ADIPOR2 PTGR2 PRR12 PXN EIF1AD FANCM PNO1 HNRNPDL
PIGN SRP14 UBAC2 GTF3C2 ERP29 ZNF28 TECPR2 TMEM200B POGZ CD48 TIPIN TRMT10C SEC61B ZIC5 AKR1A1 FETUB HINT2 SIX4 TIMM17A PLA2G6 RLIM TOR1A PARD6B PRCP HCFC1R1
IFNAR2 BRI3 MTMR3 SRSF10 ADAM23 SCIN CHEK1 INPP5K RPL10A CYP1B1 RNASEH1 SETD4 KLHL21 C19orf25 EAF1 RREB1 PCGF1 SQSTM1 STX12 PYCR2 CS ZNF598 PFAS CFAP410 WDR37
SLC20A1 CYC1 GINS4 CMIP ADGRE5 SLC6A4 ZNF264 P3H2 OSBPL1A NR3C1 TRIM4 NCOA7 ANKRD10 FADD SELENON VKORC1 NFKBIA RBM39 WASF1 CDCA8 LIX1L CEBPB PPP5C ATXN7L2 PLCXD1
BRD3 CDK11A CTU1 GLB1L2 CLDN12 TPX2 ZDHHC16 TRIM35 RIMOC1 SZT2 RPRD1B RBM15 ADGRL1 NUP210 MTIF2 KLF13 SLC25A32 ADH5 ARRDC2 TPD52L1 ZNF219 SURF2 NKX2-1 PON2 TOR1AIP2
ALDH3A2 GDI2 MRPS30 DMAP1 UBE2G2 HMGA1 CTTNBP2NL UBASH3B PSME2 ANXA7 SLC19A1 COBLL1 PHYKPL ITM2B RPUSD1 MECP2 SLC25A34 ATXN7L3 TRIM71 CORO1C KDM5C PDCD6IP CCNG1 MOGS INTS1
CDH6 TMEM131 TFEB ETFRF1 AKAP13 SUSD2 RPL27A ZNF584 PPM1F ATG3 RPRD1A TEDC2 RAI1 HMCN1 AHNAK PELI3 MAP2K3 ZNF561 GCC1 RRP1B MKRN3 RNASEK-C17orf49 HDAC8 BCL11A RDH10
DNASE2 IKZF2 WWTR1 DUSP14 AFG3L2 EZH1 SIRT1 LMCD1 ATP8B2 SELPLG TRIM28 NRGN RNMT MARCKSL1 C8orf76 DDX10 PIK3C2B PRRG4 CNP SENP2 DNAH17 SH2B3 NONO WDR82 MSH6
UBE2L3 CERS2 CZIB AP1B1 RAB7A RAD54L SFPQ FIRRM WDR13 SPTLC1 PRMT1 ZFP64 IFT140 TNIP1 LONRF3 BAP1 SRP54 USP13 ADAMTS14 PCNX3 SBF1 TIGD3 TSPYL5 S100A14 SELENOM
LIMD1 TCIM B3GALNT2 HMOX1 SLC25A37 WDR81 TPR TRIM36 BAG1 AK2 WNT16 ENOSF1 EXOSC3 CFL2 FBRS ACE IFI44 IFFO2 NAV3 FNIP1 PRDM1 LENG8 SMAD9 BATF3 ZNF317
ZNF638 TONSL MTMR2 RAPH1 REEP5 GON4L NUP62 RPF1 TMEM167B PRRC2A CSMD1 SUGP2 IRAK1 PEX19 S1PR2 SELENOK UMPS MZT2B TMEM200C BRPF3 DLAT STK25 HNF1B SLC35E1 SAMM50
HGH1 TCAP ZBTB6 CREBBP FBN3 KIF18B NPDC1 PAQR4 ALDH18A1 PSMD11 WDR41 DDX39B TBC1D14 BTN2A1 MAX SLC25A23 BMP2 SHTN1 PIP4K2A TRAF6 SPN HMGA2 NXN R3HDM4 ADAMTSL1
RAB39B RFWD3 REEP4 ITGA3 RIC1 YRDC ZNF614 SRPRA KAT6B GATA3 HOXA7 RNF26 CHAC2 ANKRD40 FASN RAP2A ZNF16 LYPLA1 MRPL58 SEPHS1 PCDHA10 PEX6 ARHGAP11A POLR2C PDE12
LRRC8A BTN2A2 PITPNM1 CD69 ARIH2 EMC7 KRTCAP3 SMAD3 CPPED1 CD59 PPIE RAB1A RFFL ACLY TOP3B ADCY3 ATP2C1 RABGEF1 TYMS ZNF12 ATP6V0E1 PABIR3 TPCN1 GPR153 CATSPERG
GLRX2 LLPH PCNX2 POLR2A PRKCD HNRNPU KCTD2 MFSD12 CYP7B1 GMNN NIPAL3 SMU1 PHF11 ZNF92 LSM11 UBFD1 EXOC6 RNF150 P2RY13 ASF1B NFKBIB CD151 RAB24 PMM2 FAR1
NUMB MCFD2 FAT2 GOLGA4 GRIN2D PSMB7 GINS1 ABHD18 ENTPD4 CHERP SMN1 NES FCMR ZFAND3 TMTC3 CCDC149 MAGEA1 TBX15 CTTN DNAJC27 ZNF681 TENT5A KCTD3 DCTN6 ANKRD12
EEF1D CREBZF CELSR3 S100PBP TNFSF4 ZNF678 MSC FBXW8 NLE1 ISCU SPRED2 AKIRIN1 SNX7 INF2 TPI1 PAK1IP1 CUX1 TMPO ADAM15 PPM1G DAZAP1 TSEN34 PXYLP1 ZER1 MTMR1
ZNF772 DOLK RAVER1 SNX2 NDC1 FAM89A KLHL20 ENSG00000197991 FICD COQ10B ARHGAP39 PCNX4 TLE3 SPHK2 CASP8 SELENOI EIF1AX CYP46A1 MEGF8 TTLL11 NFATC1 ZNF787 BUD23 TNFRSF12A MRPS28
MSTO1 HCN2 AKT3 USP19 PTPN14 GPR157 DDX23 ACTR10 PLEKHG5 MS4A1 KCMF1 USP1 CD58 DBNL FOXRED1 TCF4 MRGBP SPECC1 BLCAP KMT5A TAF2 ZNF672 PLEKHN1 CAVIN1 MRPL42
SLCO5A1 CNIH4 MFSD6 PPTC7 CCNA2 ASXL1 TRIM38 CDC14A MXD4 NT5DC3 STON1-GTF2A1L SUV39H1 SPATS2L NDUFV1 PTK2 BCAR3 ILKAP LEO1 KCNH2 TMEM109 LEFTY2 CBX2 ELMO1 HPS6 COX10
ZNF217 RNF24 ARID3A NDST2 PLAC8 LAMB1 SLC16A3 TBX6 SH3GL1 CWC25 KLF16 PDZD11 MTHFR PLSCR3 KAT8 CHST10 SCAF4 ID2 CACNG4 NOSIP BZW1 ZNF142 POLR3C HSP90AB1 GATM
FBXO33 SPRY4 ABI1 VARS2 CMTM7 SGCZ CCDC85C CYFIP2 SOCS6 CCN1 RHBDF2 TCN2 KIAA1671 HS1BP3 UCHL5 VPS39 MON1A BLZF1 KPNA2 MBD1 ENSG00000282988 TWSG1 IFRD2 CMTR1 MYH11
NCKAP5L PLPP5 TSG101 PCGF2 CDADC1 B4GALT5 FKBP4 PALB2 CTSC SLA CSF3 GIGYF2 GPAT2 CCT3 EGR1 RNPEPL1 NKIRAS2 H2AZ2 IST1 GAA PPP1R15B EHBP1L1 APOBEC3C LEFTY1 SEMA6B
MACROD2 FCGBP EEF2 PASK ATP6V1D DTWD2 TSLIG3A ZNF263 REPIN1 NGLY1 CALCOCO1 AXL DDX24 ADO REXO1 SPR RBM26 NACC1 VLDLR YWHAQ MAL2 NUCB1 CBFB C4orf33 AIF1L
ENSG00000284292 ASB1 TOM1L2 ALDH5A1 SSR3 RPS19 MKRN2 HPSE NSD3 AMMECR1 PARP1 GPC4 STARD7 TRIM59 SERTAD2 CIC ENSA ZC3HAV1 ACTL6A USP44 IFT57 CARS1 SMARCA5 LETMD1 RNPEP
ZEB1 KCNH6 SKIC3 DDA1 MBOAT7 CEP85L CD4 GOLGA3 SLC46A1 ZW10 ACD ZDHHC23 FUNDC1 CLSTN1 PSMD12 PSMB1 MRPS11 RUFY2 UBXN2A RBM19 TKFC SLC25A5 PIK3C2A VPS8 LATS2
ERCC2 EXD2 SCIMP SAV1 SRRM1 RBM10 LGALS3 ATP6V1A CDK8 BASP1 TPM4 SSBP3 SMG5 SNRNP27 LRP5 KAZN MR1 SLC35B4 STMP1 MTHFD2 RAD9A SUZ12 MAST3 CCDC88C ELFN2
PRMT2 PIGM MRPL51 CYB561D1 ZNF121 LUC7L3 CCDC134 POLG GOLGB1 WNT10A GABRQ DPP9 SCAF8 ADAM19 NCAPG2 LUC7L2 POLR2F SH3BGRL3 MXD1 TEX10 UBN1 SDC1 MAN2B2 BOD1L2 SFT2D1
CPNE5 MAFK AGFG2 BAG3 ZNF225 MREG BRD8 UTP4 SENP3 H2BC4 KCNK3 PRSS23 PITPNA SMN2 FBXO9 ZNF503 STX4 NF2 HSPA5 DUSP8 ING3 AARS1 SMARCE1 VMO1 ATP5PB
PPP1R3E SLC25A1 STMN1 P2RY8 NDUFS2 COL6A2 SLC30A7 HNRNPA3 MSI1 CTNNA1 ADD1 SIM2 NR6A1 MDFIC ZBTB34 ZNF358 RPS20 ENSG00000286268 TADA2B ZNF250 ATF6 ZSCAN29 PSMA7 MSN RIMS3
VMA21 SSH2 CIAPIN1 ZNF883 NRIP1 RIPOR1 SOX13 FYN CEP44 CDH3 ENSG00000251357 BRD9 CUL7 ACAT1 RPS29 C9orf78 BICDL1 DCAF17 SLC25A38 SDF4 MAP3K6 NT5C3B KCNMB4 ADA KIF26A
TEAD3 AKAP17A MICOS10 STARD10 NR4A2 RIC8A DCAF7 RBM4 RANGAP1 CD83 NRDE2 INKA2 CNTNAP1 UBE2E2 PTPRU MXD3 STC2 POGLUT2 KPNA6 MEMO1 PYROXD1 CBLL1 SLC16A7 MARVELD3 PHACTR4
KIAA0319L NDUFC2 EXOSC2 DIP2A CACTIN KYAT1 RRP8 FLYWCH1 KCTD10 PRDX4 AGO1 ZNF506 CDKN1B ASNS TRA2B CNOT4 CYB561 TPM1 PGAM1 WDR90 CARMIL1 EHBP1 KCTD13 UBR3 TMEM107
TMEM63A SUB1 MNX1 SEPTIN7 COPS7A CDK5RAP3 SAPCD2 RRAS PGD RNF44 GHITM ABCA12 CRYBG3 ZNF749 TMUB2 YLPM1 ZNF771 SC5D IFIT5 BNIPL RXRA CALU SP2 GRIPAP1 AKT1S1
NKAPD1 GEMIN4 TMBIM6 THRA HIST1H3B HIP1R REST SLC39A14 GTF2H1 ACTG1 CASP8AP2 TBX20 ALPK3 ELOA BMP8B CLMN NUSAP1 TBX19 SRP68 MAST2 AASDHPPT L3MBTL2 PLOD3 OXCT1 PPL
SLC16A10 ARL1 ECHDC1 CLCC1 THOC5 NFKBID RTN4RL2 SMC1A NELFCD NUDT21 ANKIB1 SAMD4B RIBC2 MMP24OS NUDT5 RAD51D DAB2IP CMC2 STX17 MAP7D2 NOC2L DMXL1 PPP1R3D SMIM12 TNPO2
AGRN NDEL1 ANXA1 UBE2V2 FBRSL1 RPS6KB2 RCAN3 ZNF574 NUP42 THUMPD1 VTA1 DIAPH1 IP6K2 CEP55 NFRKB PDE4DIP ATP6V1F CST3 LAMA3 KLHL42 ARHGEF2 TMF1 WHR1 PKP4 SYT17
BCORL1 ADGRA3 PDXK EID1 LHX3 KDELR2 TXNL4A WDR46 VARS1 MMGT1 TADA3 RIPK4 IGF2 TBC1D10B FARSB EVI5L RNF185 CBLN2 POLD2 CAST ZNF335 TNFAIP2 GID4 LAD1 H3-3B
UBE2R2 SEM1 METAP2 CCNG2 PFN2 CLUH TRMT61A CCDC47 RBM38 TNFRSF10D SLC39A10 PDRG1 ARPIN SLC25A42 RPS8 PIBF1 PDK3 IL12A RAB6D MGST1 SEPTIN3 POLR3H ANKRD50 SACK1D KLHL33
CBX7 AKAP12 SOS1 MCL1 NET1 WDR6 XAB2 TRAF4 ETS2 JAK2 MT1E SYNPO TMEM184B DIPK1A ADAMTS7 NPM1 SETD7 ZNF257 TRIB3 KLF2 CTDSPL IGFBP2 GPS1 FMNL3 AP2A2
OR1B1 LSM14B ANKRD11 TTF1 SET DUS2 DIDO1 WEE1 GPC1 PSMA4 NOTCH1 POGK CEBPZOS FERMT3 E2F3 SLC25A20 SEC13 PLD3 CELSR1 RPL18 SUMO3 HCLS1 USP40 CPSF7 UNK
BTLA ENTPD7 COG8 SLBP AMPD2 MOSPD1 WBP1 TOP1 RAP1GAP2 ZNF200 PRR3 GNL2 EBPL SRCAP FPGT INTS6L C17orf75 GLA B4GALT2 NLRP1 NEIL3 RSL24D1 PTMA GDPD1 SYNJ2BP
TCTA ARHGAP5 SSBP1 CAPN2 TNFRSF6B ZSCAN20 CHD3 TMBIM1 CMTM4 OSCP1 HMGXB4 ZNF516 NCBP3 BCOR SPINDOC FOXJ2 PDK2 CCSAP RPL3 STAG2 LZTR1 PLPBP OGFOD3 LTA4H TRIP10
KIF25 ZNF302 EGLN3 C19orf48P PACSIN2 PPCS RAB5B KMT5C VAC14 CNN2 TBC1D13 ACTB YPEL3 C19orf53 UTP25 SCYL1 SEC61G MTA1 RABL3 FKBP8 PALM2AKAP2 NSL1 TFG SNX18 COPG1
IFT46 ELL RUNX3 NECTIN1 M6PR CD81 RAP1B ZNF253 FOXN2 USP43 MUC5AC VPS51 FLNC CD274 HSH2D AKT2 BICRA CCDC97 NMI TAOK2 PRKD2 RPS11 FIZ1 ANAPC16 XRCC6
SRF ADAMTS10 RGP1 LRRC57 DBN1 MAP3K13 ANXA5 DNAJC15 GSDMD ARL2 BHLHE40 GSTK1 E2F8 RPS6 MYOF DDIT4 DMTN CENPH RAB22A RNF6 LHFPL2 TDG MSL1 PTMS COPZ1
ANP32A RBM12B METTL21A RPL29 ATOSB CAPN15 FYB2 LDAH TRMT1 FGFR3 BPNT1 CITED2 BROX GCLM CYFIP1 IMMT CD276 RNF187 SUFU PSMC4 EDRF1 GOLT1B NSDHL FIGN PYGL
PHB2 POLA1 HMGCR KMT2E WNT3A MAD2L2 DNAJA1 SEC24C PLIN2 S100A11 ZWINT ELOB PSMD14 USP49 VWA7 TFR2 BUD31 BARHL2 TMEM33 PITPNB UBC SACK1H CLASRP CCDC32 FBXL19
CMTR2 MDM2 ESRRA WDR18 ESPL1 IGLL5 ADSS2 ATOSA SBK1 DEGS1 PPHLN1 CSNK1E MLST8 AHNAK2 TMEM115 FANCA DCAF16 BRK1 SLC30A8 TFB2M TMC2 CSNK1D TLL2 MFSD8 CENPO
NTN1 DUSP11 SIAH1 MAP4K3 NFIB PRSS8 RNF168 PIGT RGS1 PSMB3 ILRUN ZNF776 PSMC3 TXLNG CDKN2AIP CNST FKBP9 CLK1 SURF4 USF3 DLX1 GCLC DLL4 MINDY4 CSRNP2
TERF2 GRPEL1 NUP214 DGKH UBA1 RNF38 TIGAR ARHGAP11B PLP2 TNFAIP1 MAGEB2 DSP WWP2 SATB2 PHRF1 H3C7 STK11IP SYT7 IRF4 ZBED6 MICU1 USP36 NUP98 ANKRD13C ACBD6
KIAA0513 CDK9 NPW TMEM68 NUDCD1 MVB12B IPPK LGI3 B3GNT5 FAM43A CCDC157 CDCA5 MCOLN3 BRWD1 DDX54 PLAU ZNF143 CDCA3 FRMD8 HNRNPL RHBDD3 NOTCH4 POLR2B SLC39A9 MTSS2
CD46 EIF4H ZNF557 RTF2 DOLPP1 PDP1 DDIAS SRRM2 JCAD SLC30A6 KIAA1217 RPL37A GJA4 ALG3 GTPBP1 HCFC1 PELI1 TMEM168 ACBD5 CD9 HDDC2 KIFC3 CORO1B TK2 SLC17A5
CHID1 ARTN PDLIM7 KIFBP ZBED3 FZD2 GRM6 AHR MICAL2 PSMD6 SLC38A7 LAMB3 PPIP5K2 P3H1 PIERCE2 NUDCD2 TNC AP3B1 VAPB PHF24 NOL6 CCNF XBP1 MED16 ULK1
GLTP CHURC1 TP53BP2 CTPS1 RANBP3 SON RALYL NUP50 RECQL4 GTPBP4 GRPR GTSE1 ABHD8 CCAR2 SALL3 CMPK1 RORB GPATCH11 KRAS TCF20 CLTA MCM5 ABHD17B PRKAG1 PSMB6
DNMT3A STK35 CLDN4 HR COQ8A DNAH1 STRN4 ZSWIM8 CDCP1 MYORG THAP7 HDAC4 BDP1 PCDHGB6 ABCD2 CDC20 ELP3 RNPS1 ELP1 EIF4E2 ELK3 FANCD2 ADAMTS17 YPEL2 AMBRA1
WDR76 MFN2 RNF169 ARL13B DDX21 PAXIP1 BCL10 STK11 NAT10 DSG1 PGS1 DNASE1L1 POFUT1 SLC10A4 PSMD3 RCN2 TUBB6 SLC39A7 CHMP7 FBXO11 PSMB2 UBB EOGT DCAF12 ELF4
CES2 ASNSD1 FOXO3 GPC6 HOOK1 ADCY1 LRCH4 RGL2 MID1 EMC8 STEAP2 CAMSAP1 SPINT2 HSP90AA1 SYNRG BCAT2 DDX5 PSME4 BHLHE22 HLA-B NAMPT MARCHF9 MYO5B NKTR SDR42E1
ERO1B SRC STX16 USP39 RASSF8 CTDSPL2 HOXA6 POM121C OXA1L ZSWIM9 OAS3 USF1 CRY1 HPCAL4 CD101 MKNK2 USP22 SSH1 RPLP2 TMED10 H6PD CCDC71L ARL16 PLXNC1 SOX12
FAM234B SGK1 URGCP-MRPS24 RBBP5 HYOU1 RXRB TSC1 RAB3IL1 LIN28B ZNF524 LMNB2 FBXL18 METTL2B SUPT6H POMGNT2 ARMC6 ACYP1 DCAF4 ZNF3 CNOT12 DYNLRB1 UGCG EPPK1 TMEM219 DOT1L
RUNX1 NAA60 ATN1 RBBP8 ERCC4 TBX18 NRBP2 PIK3AP1 RBM42 IPO13 RAB11FIP5 EHMT2 CBLN3 RHOF TEX261 LEPROTL1 DSC3 VCP ADAR TMEM123 GLUL HAPSTR1 SMG9 GATAD2A ARHGAP35
CEP170B TRMT1L ARHGAP19 HNRNPF SQLE TMEM92 GSPT1 TAB1 TADA2A RBM15B DENR BACH1 ALMS1 TBKBP1 CFLAR ARHGAP33 PPME1 AOC2 ADA2 RECQL5 PLEK MB21D2 HDAC11 PCDHA9 TACO1
NENF VPS54 ZSCAN12 KIF20A MALSU1 RICTOR TENT5B PLPP3 PPFIA3 ZNF439 SLC16A5 SART3 EXPH5 MAP2K4 ZNF800 JAG2 ZNF827 TMEM259 NFE2L1 TERF2IP TACC3 ZCCHC17 CDCA2 LMAN2 PDPR
MYO1C AMH JPT2 ZYX CKAP2L ZBTB38 RPL23A TPD52 KIF3A TMEM64 ZNF789 METTL23 BDH1 MGA FBL CCDC9 HERPUD1 MIOS TNFRSF8 MAFG TMEM132A MMD SLC4A5 POLD1 ECE1
BCL9 CPM SLC52A2 SLC71A3P PLLP SCRIB TMEM9 SLC4A1AP

Targets supported by PAR-CLIP, RNA-Seq (133):
ABCB7, ABCC3, ABHD14B, ABHD17C, ABHD5, ADAMTSL5, AKTIP, ALDOC, AMPD3, AREG, ARRB1, ASS1, ATG16L1, ATG4D, C1GALT1, CA13, CCDC107, CDR2L, CEBPG, CLSPN, COBL, COQ9, CPT1A, CSK, CYB5R4,
DAZAP2, DNAJB4, DSE, ELOC, ENTR1, EPHA2, EPN2, EZR, FAM111B, FAM234A, FASTKD4, FBXL3, FYCO1, GJB3, GLRX5, GPR176, GPR3, HDGF, HEY2, HHEX, HLA-A, IKBIP, ITPK1, JAK1, KLC2,
LMBRD1, LTBP4, MEX3C, MOB4, MROH6, MSLN, MTCL1, N4BP3, NCS1, NDRG1, NEURL1B, NFKB2, NPAS2, NRM, NTSR1, OCRL, OLFM1, ORAI3, ORMDL2, OTUD3, OTUD4, OTUD7A, PIGA, PIGS, PITPNM3,
PLCB3, PLEKHB2, PLPP2, PNPLA6, PPARD, PRDM2, PREX1, PRPF40B, PRXL2B, PSMC3IP, RAB14, RALBP1, RBM3, RPS6KA3, RPUSD4, RRP9, RTKN, RTL10, RTN4, SACS, SCARB1, SIRT7, SLC25A44, SLC39A1, SLC39A3,
SLC41A3, SNRK, SNX25, SORBS3, SPATA13, SSR1, STBD1, STX11, SZRD1, TFRC, THOP1, TIMMDC1, TMEM184A, TMEM50B, TMEM63B, TNFAIP3, TNIP2, TPRN, TRAPPC4, TRNP1, TSPAN12, UBAP2L, UBE2D3, UGDH, USP37,
VPS37A, WNT10B, ZBTB21, ZFYVE26, ZMIZ2, ZNF185, ZNF706, ZYG11A

Targets supported by PAR-CLIP, RNA-Seq, qCLASH (3):
MT-CO3, MMP15, DENND2D

Targets supported by PAR-CLIP, qCLASH (14):
CYTH3 BTG2 PAPOLA SNX3 EIF2AK4 KPNB1 YBX3 EIF4G1 MT-ND1 TET3 MT-ND5 CDH1 CCND1 RPN2

Targets supported by RNA-Seq (314):
RGS2, MTURN, GJA3, ALDH1A3, CXXC5, TPPP, FAM131C, STARD8, TSPAN18, ZFP30, OSBP2, ZNF587B, C19orf33, DALRD3, GBX2, GIPC3, RAB38, MPP7, NR1D1, SYNC, UBE2N, DCK, MOCOS, ATP1B3, CFAP96,
BCAS4, USP33, HYAL3, ASB6, CACNB4, POLR1G, CRIP1, CFAP263, FABP3, PNPLA2, DGAT2, RAMP1, HARS2, RIOK1, MYLIP, PRICKLE3, LNPK, NOL3, CCDC85B, USB1, HPS5, ABCG2, HSD11B2, MATK, UPF3B,
NFATC2, PHLDA2, WASHC2C, RELB, MST1R, KDM1B, TTC5, HBA2, CD55, PGGHG, RAB2B, NGEF, PAQR5, UHRF1, NECTIN4, PLS1, IL18, PLEK2, FLOT2, SLC39A13, MAB21L4, ADAMTS1, IKBKB, SMTN, MT1A,
ROBO1, PRKX, KCNN4, CCN2, RNF182, PHF10, LRRC23, FASTKD1, TANC1, PRR15, SH2D2A, TRIM3, TMEM165, ANKRD18B, SLCO4A1, CYSRT1, CYP2S1, TBC1D2, NAGPA, GRAMD1C, TLCD1, MCM10, SLC16A6, OSBPL5, TMEM14A,
PRELID3B, TBC1D5, XYLB, TH, PDSS2, TMEM18, KRT14, SELENOF, GEMIN5, HES2, LY6D, PACC1, NRG1, NDUFAF3, FAM156A, HBA1, WDR35, ZNF385A, TMC5, RAD52, EVA1C, PTGER4, SLC25A43, DNAJC10, OSR2,
ZWILCH, THBD, ACAD10, BOLA3, ABTB1, ITGA11, EPM2A, SNAP25, PGBD1, CGREF1, TRIM62, S100A2, BMP6, SLC38A5, RRN3, CEMIP, FHDC1, ASRGL1, MICA, GPSM2, FAM81A, SNAPC4, GLP2R, TBC1D32, ZBED2,
POLR3G, S100P, CDC42EP2, CRACR2B, WASHC2A, GJB5, MYEOV, IGFBP6, SYTL4, LRFN1, PSCA, DOK7, GPR180, TRAK2, ARK2C, AFMID, ACKR3, TMEM38A, DIXDC1, CLTCL1, ADSS1, DYRK3, ZFP91-CNTF, MOXD1, RND3,
CDC42EP3, IRS2, ENTPD1, UBE2D1, ST6GALNAC1, ZP3, BBOF1, HSPE1-MOB4, KIAA1614, KRT13, HORMAD1, NAA80, ANXA3, C4BPB, SOX17, ZNF581, NR2F2, CDKN2B, CD109, CCN3, SYDE1, WNT2B, CAV2, CBFA2T3, ERRFI1,
ANKS3, TPGS2, CHURC1-FNTB, TCP10L, GNPDA1, DIPK2A, CRIPT, ASPHD1, STK17B, PTP4A1, PPDPF, AMER1, ZNF786, NPC1, CHIC1, ALDH3A1, HTR1D, SLC35G2, SLC43A3, ALKBH2, COX7B, SLC68A1, RAD51, FOXC2, ACAD11,
SLCO1B3, ZDHHC24, ABHD12, VIPR1, TTC32, BTN3A2, C3orf52, USP48, ARL3, ADGRE2, CNGB1, RPIA, CLDN9, SPIRE2, FSTL4, KDM4D, MYO15B, SLC3A2, MAP3K21, NIPAL1, DTYMK, AK4, BICC1, ADCY7, NDUFAF6,
ZNF488, DNAAF3, LIF, ZNF267, RMND1, KRT15, CDH2, LYPD3, BRPF1, CPED1, WNT7B, CASP9, PIK3CD, NKD2, CREG2, INO80C, KIAA1328, SPAG1, PLK3, TSPAN1, HES7, TCAF2, MARCHF2, ETS1, DLK2,
LIN52, ST3GAL4, HTRA2, GNS, UBE2Q2, BIRC3, ARHGEF28, GABPB2, IGFBP1, ATAD3B, BOLA2, ETV4, GPR87, PTPRM, CAMKK1, SFN, LYSMD2, DDHD2, RBKS, LPL, TBX1, ANKRD36B, TIMP3, CISD3, FOXL1,
MORF4L1, LMO7, RIN1, NDUFAF1, L1CAM, TP53I13, RAB32, CARD10, STAMBPL1, ODAD1, BEGAIN, LARP1B, SUMF1, AVPR2

Targets supported by RNA-Seq, qCLASH (6):
MT-CO1, MT-ND4L, MT-ND4, JUN, MT-ATP6, MT-CO2

Targets supported by qCLASH (19):
ABCC2, ARHGDIA, BTF3, F2RL1, H4C5, HIC1, INTS11, IRF2BP2, KRT18, MOCS2, MT-ND2, SDC4, SFXN5, SNX30, SUMO2, TM2D2, TMEM41B, TXLNA, ZFP36
